Phenotype: absent testis cords
Species: Mus musculus
Database: Mouse Genome Informatics, Mammalian Phenotype annotations of single-gene genotypes
Description: missing the attachments derived from the primordial seminiferous cords that differentiate into seminiferous tubules in adolescence
Identifier: MP:0006424
Synonyms: absent seminiferous cords; absent testis sex cords
Parent terms: is a abnormal testis cord formation

Genes whose perturbation gives this phenotype (2):
- Gadd45g (growth arrest and DNA-damage-inducible 45 gamma): Gadd45g<tm1Mhol>/Gadd45g<tm1Mhol> PMID:23102581
- Map3k4 (mitogen-activated protein kinase kinase kinase 4): Map3k4<byg>/Map3k4<byg> PMID:19753101
